Compound: GSK200398A
Species: Homo sapiens
Database: Probes & Drugs

Targets (5):
- EGFR (epidermal growth factor receptor): inhibitor; biochemical pActivity 7.57
- ERBB2 (erb-b2 receptor tyrosine kinase 2): inhibitor; biochemical pActivity 7.3
- ERBB4 (erb-b2 receptor tyrosine kinase 4): inhibitor
- MAP2K5 (mitogen-activated protein kinase kinase 5): inhibitor; biochemical pActivity 5.66
- RIPK2 (receptor interacting serine/threonine kinase 2): inhibitor; biochemical pActivity 6.03
